# fatty acid elongation

Organism: Drosophila melanogaster
Source: Gene Ontology annotations
Aspect: biological process
Evidence codes: IBA biological aspect of ancestor; IGI genetic interaction; IMP mutant phenotype; ISS sequence or structural similarity

The elongation of a fatty acid chain by the sequential addition of two-carbon units.

Genes annotated directly (22):
- Hacd2 (3-hydroxyacyl-CoA dehydratase 2): involved in, ISS; IBA
- CG9458 (uncharacterized protein): involved in, ISS PMID:18804373
- Pex3 (Peroxin 3): involved in, IMP PMID:24945818
- CG31522 (uncharacterized protein): involved in, ISS PMID:18804373
- Elo68alpha (Elongase 68alpha): involved in, ISS PMID:18804373
- bond (james bond): involved in, IGI with SGD:S000000630, SGD:S000004364 PMID:18804373
- Elovl7 (ELOVL fatty acid elongase 7): involved in, ISS PMID:18804373
- sit (stuck in traffic): involved in, ISS PMID:18804373
- Elo68beta (Elongase 68beta): involved in, ISS PMID:18804373
- eloF (elongase F): involved in, ISS PMID:18804373
- CG31523 (uncharacterized protein): involved in, ISS PMID:18804373
- CG33110 (uncharacterized protein): involved in, ISS PMID:18804373
- CG18609 (uncharacterized protein): involved in, IMP (part of cuticle development; part of very long-chain fatty acid biosynthetic process) PMID:37647401; ISS PMID:18804373
- CG17821 (uncharacterized protein): involved in, ISS PMID:18804373
- CG9459 (uncharacterized protein): involved in, ISS PMID:18804373
- CG31141 (uncharacterized protein): involved in, ISS PMID:18804373
- Hacd1 (3-hydroxyacyl-CoA dehydratase 1): involved in, ISS; IBA
- CG8534 (uncharacterized protein): involved in, ISS PMID:18804373
- CG30008 (uncharacterized protein): involved in, ISS PMID:18804373
- CG5326 (uncharacterized protein): involved in, ISS PMID:18804373
- CG16904 (uncharacterized protein): involved in, ISS PMID:18804373
- Baldspot (baldspot): involved in, ISS PMID:18804373

Further genes annotated to more specific terms (1):
CG6660

Identifier: GO:0030497
Parent terms: is a fatty acid biosynthetic process
Child terms with annotated genes: fatty acid elongation, saturated fatty acid (20); fatty acid elongation, unsaturated fatty acid (20)
